Gene list: antibacterial humoral response
Species: Homo sapiens
Database: Harmonizome dataset GO Biological Process Annotations 2023
Description: An immune response against bacteria mediated through a body fluid. Examples of this process are the antibacterial humoral responses in Mus musculus and Drosophila melanogaster. (Gene Ontology, GO_0019731)
Link: http://amigo.geneontology.org/amigo/term/GO_0019731
Set type: biological process
Association: gene-biological process associations from curated gene annotations
Measurement: association by literature curation

Genes (50):
- IGHM (immunoglobulin heavy constant mu)
- WFDC12 (WAP four-disulfide core domain 12)
- RNASE7 (ribonuclease A family member 7)
- RNASE3 (ribonuclease A family member 3)
- PLA2G1B (phospholipase A2 group IB)
- F3 (coagulation factor III, tissue factor)
- SEMG1 (semenogelin 1)
- H2BC21 (H2B clustered histone 21)
- DEFA1 (defensin alpha 1)
- IGHA1 (immunoglobulin heavy constant alpha 1)
- DEFB1 (defensin beta 1)
- CAMP (cathelicidin antimicrobial peptide)
- FAU (FAU ubiquitin like and ribosomal protein S30 fusion)
- WFDC13 (WAP four-disulfide core domain 13)
- RNASE2 (ribonuclease A family member 2)
- WFDC10B (WAP four-disulfide core domain 10B)
- FGB (fibrinogen beta chain)
- DEFA3 (defensin alpha 3)
- BPIFA1 (BPI fold containing family A member 1)
- SPRR2A (small proline rich protein 2A)
- H2BC12L (H2B clustered histone 12 like)
- H2BC8 (H2B clustered histone 8)
- DEFA6 (defensin alpha 6)
- IGKV3-20 (immunoglobulin kappa variable 3-20)
- WFDC5 (WAP four-disulfide core domain 5)
- WFDC3 (WAP four-disulfide core domain 3)
- IGHA2 (immunoglobulin heavy constant alpha 2 (A2m marker))
- RPL39 (ribosomal protein L39)
- WFDC10A (WAP four-disulfide core domain 10A)
- WFDC9 (WAP four-disulfide core domain 9)
- HLA-E (major histocompatibility complex, class I, E)
- WFDC2 (WAP four-disulfide core domain 2)
- FGA (fibrinogen alpha chain)
- JCHAIN (joining chain of multimeric IgA and IgM)
- LTF (lactotransferrin)
- H2BC12 (H2B clustered histone 12)
- PI3 (peptidase inhibitor 3)
- PLA2G6 (phospholipase A2 group VI)
- ANG (angiogenin)
- RNASE6 (ribonuclease A family member 6)
- SEMG2 (semenogelin 2)
- DMBT1 (deleted in malignant brain tumors 1)
- H2BC11 (H2B clustered histone 11)
- CTSG (cathepsin G)
- DEFA5 (defensin alpha 5)
- SLPI (secretory leukocyte peptidase inhibitor)
- SFTPD (surfactant protein D)
- HLA-A (major histocompatibility complex, class I, A)
- DEFA4 (defensin alpha 4)
- WFDC11 (WAP four-disulfide core domain 11)
